Schaaf-Yang syndrome
Danio rerio, Alliance of Genome Resources disease annotations

A syndrome characterized by delayed psychomotor development, impaired intellectual development, hypotonia, and behavioral abnormalities that has material basis in heterozygous mutation in the maternally imprinted gene MAGEL2 on chromosome 15q11.2.

Identifier: DOID:0111715
Synonyms: Chitayat-Hall syndrome; distal arthrogryposis with hypopituitarism, mental retardation, and facial anomalies; MAGEL2-related condition; MAGEL2-related Prader-Willi-like syndrome; MAGEL2-related PWLS; Prader-Willi-like syndrome
Parent terms: is a distal arthrogryposis; is a intellectual disability; is a Prader-Willi syndrome; is a Craniofacial Abnormalities; is a hypopituitarism
Evidence codes: IEA electronic annotation

Associated genes (2):
- ndnl2 (necdin-like 2): implicated via orthology, IEA based on MAGEL2 (Hsa)
- cyfip1 (cytoplasmic FMR1 interacting protein 1): marker via orthology, IEA based on CYFIP1 (Hsa)
